# response to blue light

Organism: Caenorhabditis elegans
Source: Gene Ontology annotations
Aspect: biological process
Evidence codes: IMP mutant phenotype

Any process that results in a change in state or activity of a cell or an organism (in terms of movement, secretion, enzyme production, gene expression, etc.) as a result of a blue light stimulus. Blue light is electromagnetic radiation with a wavelength of between 440 and 500nm.

Genes annotated directly (1):
- lite-1 (High-energy light unresponsive protein 1): involved in, IMP PMID:18687026

Identifier: GO:0009637
Synonyms: blue light response; blue-light response; response to blue light stimulus
Parent terms: is a response to light stimulus
Child terms with annotated genes: cellular response to blue light (1)
